Set: SPTY2D1
Species: Homo sapiens
Database: Enrichr library BioPlex 2017
Set type: proteins that physically interact with the named protein or belong to its complex
Resource: http://bioplex.hms.harvard.edu/

Genes (15):
DGCR8, GPATCH4, KBTBD7, MACROH2A2, MAGEB10, NIFK, NPM1, PLEKHO1, RBM34, RPL18, RPS14, RRP8, SART3, ZNF692, ZRSR2
